retina homeostasis (GO:0001895)
Mus musculus, miEAA, GO Annotations indirect mature

microRNAs (35):
mmu-miR-1195 mmu-miR-1199-5p mmu-miR-1306-5p mmu-miR-139-5p mmu-miR-1946a mmu-miR-223-3p mmu-miR-297b-3p mmu-miR-298-5p mmu-miR-3089-5p mmu-miR-3473d mmu-miR-3474 mmu-miR-363-5p mmu-miR-466a-3p mmu-miR-466d-3p mmu-miR-466e-3p mmu-miR-466f-3p mmu-miR-466n-3p mmu-miR-467f mmu-miR-467g mmu-miR-509-5p mmu-miR-5098 mmu-miR-5107-5p mmu-miR-511-3p mmu-miR-5135 mmu-miR-541-5p
mmu-miR-546 mmu-miR-582-5p mmu-miR-665-3p mmu-miR-669m-3p mmu-miR-674-5p mmu-miR-706 mmu-miR-709 mmu-miR-7b-5p mmu-miR-876-5p mmu-miR-9-5p
